Organism: Gallus gallus
Source: Gene Ontology annotations
Aspect: biological process
Evidence codes: IEA electronic annotation

Genes annotated directly (1):
- ATF2 (activating transcription factor 2): involved in, IEA

Further genes annotated to more specific terms (5):
- SMO (smoothened, frizzled class receptor)
- LATS2 (large tumor suppressor kinase 2)
- FAP (fibroblast activation protein alpha)
- PAK1 (p21 (RAC1) activated kinase 1)
- CDHR2 (cadherin related family member 2)

GO term: detection of cell density
The series of events in which information about the density of cells in a population is received and converted into a molecular signal.
Identifier: GO:0060245
Parent terms: is a detection of biotic stimulus
Child terms with annotated genes: contact inhibition (5)
